Gene list: hsa-miR-3614-5p
Species: Homo sapiens
Database: Harmonizome dataset TargetScan Predicted Nonconserved microRNA Targets
Link: http://www.targetscan.org/cgi-bin/targetscan/vert_70/targetscan.cgi?mirg=hsa-miR-3614-5p
Set type: microRNA
Association: target gene-microRNA associations predicted using nonconserved miRNA seed sequences
Measurement: association by computational motif search

Genes (432):
TCHH, TOMM22, VPS29, FNDC3A, SNRK, SPINK8, COQ7, MTMR6, PRRG4, RFTN2, MKI67, PTGER4, WNK3, AKAP17A, PLCH1, SLC6A4, MERTK, DCPS, CCR8, AP3M1, HLA-DMB, TAFA2, CRIPTO, MSANTD4, CKAP2L,
CREBRF, MATN3, ZBBX, IDS, HDAC8, ETNPPL, GALNT15, MARCKS, MESP2, RND3, FREM2, PDE7A, DSG2, ZNF45, NDUFA9, MAPKBP1, VCL, GALC, NCAPG, ADAT2, CPA3, TRIM55, HAPLN4, PADI6, FCAR,
NDUFC2-KCTD14, ARMC10, CAMKK2, SLAMF7, TRIO, LEAP2, MAP1LC3B2, KCTD14, CTSZ, TRERF1, KCNAB2, TSHZ3, SPRTN, POLR1A, MAP3K9, IL2RA, TOR2A, PRM2, KRTAP1-5, CD101, ME3, EIF4B, EID2B, GALNT10, NUFIP1,
AKAIN1, PHIP, ANKRD1, CELSR3, RASD1, C19orf84, SLC19A4P, PPM1H, ENTPD7, TANC1, MED14, TRPC3, IDI2, IL19, TMEM229A, MAP1LC3B, ITGA2, PCDHB11, H1-10, PPIF, RPTN, CRISP3, APOBEC3B, SPOCK2, SH2D7,
THEM4, PGM5, MPST, GPR162, IRF4, IDH1, KANK3, APOBEC3A, GRHL1, WDR36, GARIN1A, ZSCAN22, FBXL17, TOX, GFI1, TATDN2, DPP10, PPM1B, TSEN15, GINS4, SH3D19, GALNT3, SLC30A7, BET1L, RPGR,
MORN4, LTN1, ZBTB7C, RTF2, AKR1B1, TACSTD2, MORN3, NEFH, PCDHB5, LYRM7, S1PR1, SH3GL2, SFTPB, SPART, SERINC1, KANSL1L, TOR1A, ADAR, ELP6, C1QTNF8, ASPH, P2RY1, TSPAN31, ZNF569, CCDC127,
NXPH1, TRPV1, AK2, GNPDA1, RHBG, AFAP1L2, MKRN3, IL18R1, CS, PBXIP1, ACTMAP, OTUB2, BRWD1, YRDC, IL21, TAF8, GLT8D1, MRO, OTUD6B, NEK11, CCNJL, ZNF496, PLPP5, SLC35D4, ADGRG4,
CPXCR1, COL19A1, ANTXR1, CD28, CXorf66, HPCA, CHRD, NECAB1, SENP5, COX15, PHF23, ATP2B4, HCP5, SCUBE3, PITPNA, BTNL9, GIT2, BATF2, CNTD1, CSNK1G2, OTUD7B, CHST9, H3-5, ODF2L, PTPN20,
PPP2R3A, FUT8, ZDHHC7, C11orf58, SPDL1, PYCR3, INO80C, ARSB, CHKB, PDE10A, C3orf62, EFHD1, BCL7A, STMP1, C17orf78, RABGEF1, BOD1L1, CATSPERT, TCF21, CHRNB2, PTH, ALDH7A1, MED20, CABCOCO1, SMTNL2,
SLC26A2, SLC17A4, RANBP10, ABCC6, MTX3, HLCS, ECT2, MGMT, ZNF606, CTR9, PLD5, ZSCAN4, SNX24, ANOS1, RIOX2, RC3H1, GNAI2, IKBKB, CCN4, C1orf74, MAPK8IP2, ZMYND10, ZFP69, RHOT1, DOK5,
HEPH, MS4A1, SASS6, KDM8, SLC9A8, SRCIN1, NACC1, MIEF2, EMP2, MSANTD2, RER1, SYNCRIP, RNF175, DIO3, SECISBP2, NECAP1, HBP1, ABT1, TNFRSF11A, EHHADH, RAB9B, ZNF302, ZFX, CEBPG, PARD6G,
MYOG, SEC22B, PTPN7, RALB, YBX3, PGAM1, ANXA2, ARSD, ADD3, MLN, USH2A, ZBTB40, ZNF417, C2orf72, CDK5RAP2, HOXC6, FOXN3, WWP1, MBD1, ADIPOR1, RCAN1, TMEM41A, PLEKHA2, PCLO, MYO5B,
LDHA, PRY2, PPP2R5C, GBP6, PDS5A, TOMM34, PENK, SCMH1, LRRC66, EFCAB5, SULT1C2, CASD1, SLC25A48, PRY, KCTD6, NBN, SON, OSBP, NDE1, MAPK9, FCRL3, FAM194C, BAAT, DORIP1, ABCD2,
LOXL4, SH3RF3, PSD4, ENO1, ANK2, PDXP, ARHGAP1, TACR1, CDC42EP2, SETDB1, INTS6, ACP2, RABGAP1, PVR, ZNF117, HS3ST2, RBM3, CD2AP, SEMA6D, LOC100287036, PYROXD2, MMP15, COLEC12, NICN1, MEGF10,
UBE2Q1, ZNF831, PRPSAP2, SPECC1, RGSL1, AP1G1, SLC1A1, TIMM50, RBMS1, KLHL5, DYDC2, C20orf202, UBE4B, MCL1, PITHD1, SNCA, TP73, DAP, ICOSLG, TGFB2, TRAFD1, CFAP126, DROSHA, PGAM4, HPCAL1,
WFS1, LGMN, VPS33B, CCT4, PPP1R14D, ONECUT2, SCNN1G, SFT2D3, NCAPH2, FBXO32, MARF1, BBIP1, CCDC141, CHP2, PPA2, ZNF664, KCNC1, IGF1, TNPO1, NTRK2, BBX, KRTAP4-6, NPR3, RASGRF1, PRKCB,
DCTD, MSL1, SNED1, DGKE, SNAI2, SHISAL1, TOP2A, ATXN3, HABP4, KRT74, ADGRF5, OPCML, N4BP2, TJP2, SUSD5, MFAP3, KCNJ8, FASLG, PALLD, WASF3, POU2F3, PECAM1, ATP1B3, ELL2, EML4,
NUDT4, EVL, ZNF189, CASP10, WAC, CALCRL, DNMBP
